metabolic process
Mus musculus, miEAA, miRPathDB GO Biological process mature

microRNAs (14):
mmu-miR-7085-3p, mmu-miR-369-5p, mmu-miR-1191b-3p, mmu-miR-540-5p, mmu-miR-34b-3p, mmu-miR-7650-3p, mmu-miR-1936, mmu-miR-1905, mmu-miR-3080-3p, mmu-miR-100-3p, mmu-miR-1960, mmu-miR-133b-3p, mmu-miR-1932, mmu-miR-450a-5p
